# decreased systemic arterial systolic blood pressure

Organism: Mus musculus
Source: Mouse Genome Informatics, Mammalian Phenotype annotations of single-gene genotypes

abnormal decrease in the pressure in the arteries as the heart contracts and pumps blood into the arteries

Genes whose perturbation gives this phenotype (44):
- Alpk3 (alpha-kinase 3): Alpk3<Gt(OST149512)Lex>/Alpk3<Gt(OST149512)Lex> PMID:21441111
- Abcb10 (ATP-binding cassette, sub-family B member 10): Abcb10<tm1Lex>/Abcb10<+> PMID:21788586
- Ghr (growth hormone receptor): Ghr<tm1Jjk>/Ghr<tm1Jjk> PMID:19269870
- Wnk4 (WNK lysine deficient protein kinase 4): Wnk4<tm2.1Suc>/Wnk4<tm2.1Suc> PMID:19633012; Wnk4<tm3.1Suc>/Wnk4<tm3.1Suc> PMID:24655003
- Umod (uromodulin): Umod<tm1Kuma>/Umod<tm1Kuma> PMID:24324041
- Cybb (cytochrome b-245, beta polypeptide): Cybb<tm1Din>/Y PMID:14551238
- Pdc (phosducin): Pdc<tm1Luhe>/Pdc<tm1Luhe> PMID:19959875
- Agt (angiotensinogen): Agt<tm1Afu>/Agt<tm1Afu> PMID:11606482; Agt<tm1Ii>/Agt<tm1Ii> PMID:8675666; Agt<tm1Ii>/Agt<+> PMID:8675666; 1 more
- Agtr1a (angiotensin II receptor, type 1a): Agtr1a<tm1Afu>/Agtr1a<tm1Afu> PMID:12388241; Agtr1a<tm1Afu>/Agtr1a<+> PMID:7642517; Agtr1a<tm1Unc>/Agtr1a<tm1Unc> PMID:7724593; 1 more
- Mirc32: Mirc32<tm1Thbr>/Mirc32<tm1Thbr> PMID:19690389; Mirc32<tm1Gcon>/Mirc32<tm1Gcon> PMID:19816508
- Nlrp6 (NLR family, pyrin domain containing 6): Nlrp6<tm1Opaz>/Nlrp6<tm1Opaz> PMID:20923861
- Ptprc (protein tyrosine phosphatase receptor type C): Ptprc<M9Btlr>/Ptprc<M9Btlr>
- Acta2 (actin alpha 2, smooth muscle, aorta): Acta2<tm1Rjs>/Acta2<tm1Rjs> PMID:11053242
- Mir145a (microRNA 145a): Mir145a<tm1Eno>/Mir145a<tm1Eno> PMID:19720868
- Abcb4 (ATP-binding cassette, sub-family B member 4): Abcb4<tm1Bor>/Abcb4<tm1Bor> PMID:20921947
- Ppara (peroxisome proliferator activated receptor alpha): Ppara<tm1Gonz>/Ppara<tm1Gonz> PMID:10801788
- Drd3 (dopamine receptor D3): Drd3<tm1Dac>/Drd3<tm1Dac> PMID:9691085
- Cnnm2 (cyclin M2): Cnnm2<tm1.1Hmik>/Cnnm2<+> PMID:28033128
- Ephx2 (epoxide hydrolase 2, cytoplasmic): Ephx2<tm1Gonz>/Ephx2<tm1Gonz> PMID:11001943
- Lepr (leptin receptor): Lepr<db>/Lepr<db> PMID:12540618; Lepr<m8Btlr>/Lepr<m8Btlr>
- Adra1d (adrenergic receptor, alpha 1d): Adra1d<tm1Gzt>/Adra1d<tm1Gzt> PMID:11901185
- Ppp1r14a (protein phosphatase 1, regulatory inhibitor subunit 14A): Ppp1r14a<em1Gpt>/Ppp1r14a<em1Gpt> PMID:30948334; Ppp1r14a<em2Gpt>/Ppp1r14a<em2Gpt> PMID:30948334
- Atp6ap2 (ATPase, H+ transporting, lysosomal accessory protein 2): Atp6ap2<em1Nira>/Y PMID:33890822
- Spp1 (secreted phosphoprotein 1): Spp1<tm1Blh>/Spp1<tm1Blh> PMID:12714436
- Ren1 (renin 1 structural): Ren1<tm1Bjm>/Ren1<tm1Bjm> PMID:16895910; Ren1<tm1Afu>/Ren1<tm1Afu> PMID:10617578
- Dusp1 (dual specificity phosphatase 1): Dusp1<tm1Brv>/Dusp1<tm1Brv> PMID:16380513
- Ighmbp2 (immunoglobulin mu DNA binding protein 2): Ighmbp2<nmd-2J>/Ighmbp2<nmd-2J> PMID:15069027
- Nox1 (NADPH oxidase 1): Nox1<tm1Kkr>/Y PMID:16386251
- Slc12a1 (solute carrier family 12, member 1): Slc12a1<urehr3>/Slc12a1<urehr3> PMID:20219826
- Ckmt2 (creatine kinase, mitochondrial 2): Ckmt2<tm1Bew>/Ckmt2<tm1Bew> PMID:15639481
- Stk39 (serine/threonine kinase 39): Stk39<tm2.1Arte>/Stk39<tm2.1Arte> PMID:25994507
- Ddc (dopa decarboxylase): Ddc<tm1.1Nwlh>/Ddc<tm1.1Nwlh> PMID:23275025
- Ace (angiotensin I converting enzyme): Ace<tm1Keb>/Ace<tm1Keb> PMID:8642790; Ace<tm2Keb>/Ace<tm2Keb> PMID:9153279; Ace<tm2Keb>/Ace<+> PMID:9153279; 3 more
- Rgs5 (regulator of G-protein signaling 5): Rgs5<tm1Cbet>/Rgs5<tm1Cbet> PMID:18212066
- Phex (phosphate regulating endopeptidase homolog, X-linked): Phex<Mhdabap024>/Y PMID:29735309
- Ptger1 (prostaglandin E receptor 1 (subtype EP1)): Ptger1<tm1Matb>/Ptger1<tm1Matb> PMID:17710229
- Vdr (vitamin D (1,25-dihydroxyvitamin D3) receptor): Vdr<tm1Mbd>/Vdr<tm1Mbd> PMID:17275289
- Adra1b (adrenergic receptor, alpha 1b): Adra1b<tm1Cta>/Adra1b<tm1Cta> PMID:15466664
- Dclre1c (DNA cross-link repair 1C): Dclre1c<m3Btlr>/Dclre1c<m3Btlr>
- Nos2 (nitric oxide synthase 2, inducible): Nos2<tm1Lau>/Nos2<tm1Lau> PMID:16055518
- Gla (galactosidase, alpha): Gla<tm1Kul>/Y PMID:22574107
- Asnsd1 (asparagine synthetase domain containing 1): Asnsd1<Gt(OST460318)Lex>/Asnsd1<Gt(OST460318)Lex> PMID:32638637
- Gm12610 (predicted gene 12610): Gm12610<em1Rwan>/Gm12610<em1Rwan> PMID:35906216
- Egln3 (egl-9 family hypoxia-inducible factor 3): Egln3<tm1Pjr>/Egln3<tm1Pjr> PMID:18332118

Identifier: MP:0006264
Synonyms: reduced systolic blood pressure
Parent terms: is a decreased systemic arterial blood pressure
